Organism: Homo sapiens
Source: Harmonizome dataset DISEASES Text-mining Gene-Disease Association Evidence Scores
Set type: disease
Association: gene-disease associations from automated text-mining of biomedical literature
Measurement: association by text-mining

Genes (9):
- PRG2 (proteoglycan 2, pro eosinophil major basic protein)
- COL2A1 (collagen type II alpha 1 chain)
- COL11A1 (collagen type XI alpha 1 chain)
- KCNJ13 (potassium inwardly rectifying channel subfamily J member 13)
- TNFSF13B (TNF superfamily member 13b)
- GPX5 (glutathione peroxidase 5)
- GPX4 (glutathione peroxidase 4)
- GPX1 (glutathione peroxidase 1)
- CAT (catalase)

Gene set: vitreous syneresis
